# HMBOX1

Organism: Homo sapiens
Source: miEAA, NPInter mature

microRNAs (54):
- hsa-miR-454-3p
- hsa-miR-3180-3p
- hsa-miR-592
- hsa-miR-218-2-3p
- hsa-miR-3182
- hsa-miR-1914-3p
- hsa-miR-4271
- hsa-miR-195-3p
- hsa-miR-335-3p
- hsa-miR-4270
- hsa-miR-509-3p
- hsa-miR-485-3p
- hsa-miR-2116-3p
- hsa-miR-4279
- hsa-miR-1237-3p
- hsa-miR-452-3p
- hsa-miR-517-5p
- hsa-miR-629-3p
- hsa-miR-505-3p
- hsa-miR-101-3p
- hsa-miR-1227-3p
- hsa-miR-301a-3p
- hsa-miR-130b-3p
- hsa-miR-142-3p
- hsa-miR-4295
- hsa-miR-489-3p
- hsa-miR-28-3p
- hsa-miR-522-3p
- hsa-miR-130a-3p
- hsa-miR-1184
- hsa-miR-573
- hsa-miR-16-2-3p
- hsa-miR-2110
- hsa-miR-1206
- hsa-miR-301b-3p
- hsa-miR-138-2-3p
- hsa-miR-126-3p
- hsa-miR-586
- hsa-miR-4676-3p
- hsa-miR-4320
- hsa-miR-4327
- hsa-miR-92a-2-5p
- hsa-miR-186-3p
- hsa-miR-491-3p
- hsa-miR-922
- hsa-miR-380-3p
- hsa-miR-1321
- hsa-miR-300
- hsa-miR-4255
- hsa-miR-224-3p
- hsa-miR-1322
- hsa-miR-571
- hsa-miR-381-3p
- hsa-miR-892c-3p
